# Factor XIII deficiency disease

Organism: Homo sapiens
Source: DisGeNET, all sources
Class: Disease or Syndrome

Score below 0.1, mostly text-mined (6):
F13A1, F2, F3, F10, LPA, TNFSF14

UMLS: C4316906
